NUP155
Homo sapiens, miEAA, NPInter mature

microRNAs (12):
hsa-miR-1298-5p hsa-miR-135b-5p hsa-miR-16-1-3p hsa-miR-18a-3p hsa-miR-18b-5p hsa-miR-300 hsa-miR-369-3p hsa-miR-374c-5p hsa-miR-381-3p hsa-miR-4735-5p hsa-miR-499a-3p hsa-miR-655-3p
